Organism: Homo sapiens
Source: Harmonizome dataset DGIdb Drug Targets 2026
Set type: drug
Association: protein-drug associations by data aggregation and curation
Measurement: association by data aggregation

Genes (11):
FLT3, LATS2, LATS1, NTRK3, JAK2, NTRK2, NTRK1, RET, HTT, MTOR, AR

Set: LESTAURTINIB
Link: https://dgidb.org/results?searchType=drug&searchTerms=LESTAURTINIB
